# DNA strand exchange activity

Organism: Candida tropicalis MYA-3404
Source: Gene Ontology annotations
Aspect: molecular function
Evidence codes: IEA electronic annotation

Catalysis of the identification and base-pairing of homologous sequences between single-stranded DNA and double-stranded DNA.

Genes annotated directly (2):
- KEM1 (chromatin-binding exonuclease): enables, IEA
- RAT1 (ssRNA exonuclease): enables, IEA

Identifier: GO:0000150
Synonyms: recombinase activity
Parent terms: is a catalytic activity, acting on DNA
